# renal small blood vessel

Organism: Mus musculus
Source: Alliance of Genome Resources curated wild-type expression
Aspect: anatomical structure

Genes expressed here (32):
- Pcdh9 (protocadherin 9): (TS28, immunohistochemistry) PMID:40650197
- Ccn2 (cellular communication network factor 2): (TS24, immunohistochemistry) PMID:18481203
- Nrp2 (neuropilin 2): (TS25, immunohistochemistry) PMID:14516677
- Cd248 (CD248 antigen, endosialin): (TS25, knock-in reporter) PMID:21402174; (TS24, knock-in reporter) PMID:21402174
- Egr1 (early growth response 1): (TS23, RNA in situ)
- Itga4 (integrin alpha 4): (TS28, immunohistochemistry) PMID:7526952
- Pecam1 (platelet/endothelial cell adhesion molecule 1): (TS26, immunohistochemistry) PMID:31808745; (TS25, immunohistochemistry) PMID:31808745
- Kdr (kinase insert domain protein receptor): (TS25, knock-in reporter) PMID:14516677; (TS23, knock-in reporter) PMID:14516677; 2 more
- Aqp1 (aquaporin 1): (TS28, immunohistochemistry) PMID:39137214; (TS27, immunohistochemistry) PMID:39137214
- Tek (TEK receptor tyrosine kinase): (TS22, RNA in situ) PMID:7647376; (TS23, RNA in situ) PMID:7647376; 1 more
- Bcl6b (B cell CLL/lymphoma 6, member B): (TS23, RNA in situ)
- Tie1 (tyrosine kinase with immunoglobulin-like and EGF-like domains 1): (TS23, RNA in situ) PMID:7647376; (TS22, RNA in situ) PMID:7647376
- Vcam1 (vascular cell adhesion molecule 1): (TS28, immunohistochemistry) PMID:7526952
- Cdkn2a (cyclin dependent kinase inhibitor 2A): (TS27, immunohistochemistry) PMID:35159350; (TS28, immunohistochemistry) PMID:35159350
- Nrp1 (neuropilin 1): (TS26, immunohistochemistry) PMID:14516677
- Epas1 (endothelial PAS domain protein 1): (TS23, RNA in situ) PMID:9178256; (TS27, RNA in situ)
- Spi1 (Spi-1 proto-oncogene): (TS23, RNA in situ)
- Emcn (endomucin): (TS23, immunohistochemistry) PMID:31808745
- Flt4 (FMS-like tyrosine kinase 4): (TS23, immunohistochemistry) PMID:31808745
- Dstyk (dual serine/threonine and tyrosine protein kinase): (TS28, immunohistochemistry) PMID:35216141; (TS23, immunohistochemistry) PMID:35216141
- Heyl (hairy/enhancer-of-split related with YRPW motif-like): (TS23, RNA in situ)
- Sox7 (SRY (sex determining region Y)-box 7): (TS23, RNA in situ)
- Sox18 (SRY (sex determining region Y)-box 18): (TS23, RNA in situ)
- Pald1 (phosphatase domain containing, paladin 1): (TS28, knock-in reporter) PMID:22354871; (TS22, knock-in reporter) PMID:22354871
- Fn1 (fibronectin 1): (TS28, immunohistochemistry) PMID:7526952
- Ace2 (angiotensin converting enzyme 2): (TS28, immunohistochemistry) PMID:17340620
- Eda2r (ectodysplasin A2 receptor): (TS28, immunohistochemistry) PMID:40650197
- Lmcd1 (LIM and cysteine-rich domains 1): (TS27, RNA in situ)
- Sulf1 (sulfatase 1): (TS28, RNA in situ) PMID:17593974
- Cd34 (CD34 antigen): (TS26, RNA in situ) PMID:7538181; (TS26, immunohistochemistry) PMID:10446940
- Ccn5 (cellular communication network factor 5): (TS24, immunohistochemistry) PMID:18481203
- Adgrl4 (adhesion G protein-coupled receptor L4): (TS28, knock-in reporter) PMID:28806758

Further genes annotated to more specific terms (65):
Actc1 Adh1 Agtr2 Akr1b7 Angpt1 Angpt2 Ano1 Baz2a Cldn6 Clic4 Col15a1 Col4a1 Crim1 Crip2 Csrp1 Depp1 Dock1 Efnb2 Egfl7 Emilin1 Eral1 Fblim1 Fkbp10 Gsn Hopx
Id1 Id2 Id3 Igfbp5 Ldha Lmo7 Lrp2 Ly6a Lyve1 Mafb Mgp Mmrn1 Mpp3 Myh11 Ncoa3 Neurod4 Nfkb2 Nid2 Nkx3-1 Pkd1 Plat Ptp4a3 Rassf9 Reln Ren1
Rgs5 S100a10 Sat1 Sco1 Sema5a Slc14a1 Sparc Tead1 Tes Thbd Usp40 Vim Vwf Wnk4 Zbtb7a

Identifier: EMAPA:31469
Parent terms: part of metanephros
Child terms with annotated genes: glomerular capillary system of maturing glomerular tuft (34); renal medullary arterial system (16); renal medullary venous system (8); glomerular capillary system (25); afferent arteriole of mature renal corpuscle (11); efferent arteriole of mature renal corpuscle (9); renal cortical capillary (19); renal medullary capillary (30)
